# meningioma

Organism: Drosophila melanogaster
Source: Alliance of Genome Resources disease annotations
Evidence codes: IEA electronic annotation

A central nervous system cancer that are manifested in the central nervous system and arise from the arachnoid cap cells of the arachnoid villi in the meninges.

Associated genes (22):
- Alp1 (Alkaline phosphatase 1): implicated via orthology, IEA based on PHO8 (Sce)
- Alp10 (Alkaline phosphatase 10): implicated via orthology, IEA based on PHO8 (Sce)
- Alp11 (Alkaline phosphatase 11): implicated via orthology, IEA based on PHO8 (Sce)
- Alp12 (Alkaline phosphatase 12): implicated via orthology, IEA based on PHO8 (Sce)
- Alp2 (Alkaline phosphatase 2): implicated via orthology, IEA based on PHO8 (Sce)
- Alp4 (Alkaline phosphatase 4): implicated via orthology, IEA based on PHO8 (Sce)
- Alp5 (Alkaline phosphatase 5): implicated via orthology, IEA based on PHO8 (Sce)
- Alp6 (Alkaline phosphatase 6): implicated via orthology, IEA based on PHO8 (Sce)
- Alp7 (Alkaline phosphatase 7): implicated via orthology, IEA based on PHO8 (Sce)
- Alp8 (Alkaline phosphatase 8): implicated via orthology, IEA based on PHO8 (Sce)
- Alp9 (Alkaline phosphatase 9): implicated via orthology, IEA based on PHO8 (Sce)
- Bap111 (Brahma associated protein 111kD): implicated via orthology, IEA based on SMARCE1 (Hsa)
- CG14882 (uncharacterized protein): implicated via orthology, IEA based on MTRR (Hsa)
- conu (conundrum): marker via orthology, IEA based on ARHGAP28 (Hsa)
- cora (coracle): marker via orthology, IEA based on EPB41L3 (Hsa)
- Mer (Merlin): implicated via orthology, IEA based on NF2 (Hsa)
- mspo (M-spondin): marker via orthology, IEA based on SPON2 (Hsa)
- phu (phurba tashi): implicated via orthology, IEA based on PHO8 (Sce)
- Snr1 (Snf5-related 1): implicated via orthology, IEA based on SMARCB1 (Hsa)
- spn-B (spindle B): implicated via orthology, IEA based on XRCC3 (Hsa)
- trr (trithorax-related): marker via orthology, IEA based on KMT2D (Hsa)
- XRCC1 (XRCC1): implicated via orthology, IEA based on XRCC1 (Hsa)

Further genes annotated to more specific terms (4):
p53 Pten Pvf1 Su(fu)

Identifier: DOID:3565
Synonyms: meningiomas; meningiomatoses; meningiomatosis; meningothelial cell tumor; multiple meningioma; multiple meningiomas
Parent terms: is a central nervous system cancer; is a Nerve Tissue Neoplasms; is a Vascular Tissue Neoplasms; is a Meningeal Neoplasms
Child terms with annotated genes: familial meningioma (5); meninges sarcoma (1)
